ZNF57 (zinc finger protein 57)
Homo sapiens, DoRothEA, low-confidence levels D and E

Confidence scale: A (highest, curated) to E (lowest, predicted from motifs or co-expression)

Confidence E, positive mode of regulation (214):
RPP38, RIOK3, OXNAD1, TMEM141, RELCH, IFNLR1, SEPHS2, MYO5B, LAD1, RAB40C, DCXR, PTPRH, ZNF627, SIRT7, WDR20, RTCA, YTHDF2, MSRB2, NAA20, SPRING1, MKRN2OS, SLC25A5, ZNF433, CDK7, POLR1B,
VILL, EBPL, PRR13, PFKFB2, GMNN, PALB2, GTF3C2, ZNF230, CPT2, DCAF4, ZNF3, ZDHHC13, PDLIM7, ARF6, FRAT2, PIGN, HOOK1, GSR, APH1A, PLD1, DOP1B, PDIK1L, ADRB2, SPRYD7, DPYSL3,
RMI1, B4GALNT3, CROT, OXSM, C1orf216, SUCLG1, MTPAP, ZNF16, SPINT1, DECR1, LRRFIP2, RHOQ, ADSS2, ETV3, CRCP, C6orf132, RNF141, TST, PDP2, CGN, ZNF317, RAB25, ZNF416, GLTP, LRATD2,
TMEM192, CMAS, SHTN1, TLCD1, CAVIN1, HIP1R, SH2D3A, SLC26A6, CYP2J2, EXPH5, RAPGEFL1, EHD2, ARHGEF5, ZNF766, ZNF165, PRKAB1, CHMP4C, TOM1L1, CNNM4, ZIK1, DSG2, TMEM41A, DDTL, CEP76, CSTF1,
PRDX5, OPN3, ZNF440, CES2, ZNF101, PAFAH2, USP43, CDS1, UBL3, SART3, MPC1, DUOXA1, ARHGEF19, TMEM97, NIPAL1, LNX2, PARD6B, AFG2B, ZNF408, STRBP, LPAR5, NUP50, BFAR, TPRN, PRRG4,
TRMT5, RAE1, MCAM, CYP2C18, ADCY5, CHP1, TTC38, AMACR, CDC50B, ELOA, HDHD3, TRUB2, GPN3, PDCD4, REEP6, B3GNT8, DSP, CAMSAP3, MCM4, MLX, MOCS3, ZNF77, MGAT4B, NKAPD1, DCAF11,
ZBTB7B, HOMEZ, TNK1, MPHOSPH10, ABCD3, MARVELD2, KLF5, IL17RE, CORO2A, HSBP1L1, TTC22, CD99L2, DHX16, MTIF2, GID8, PRRG2, CDK5R1, ZNF552, TTLL12, YDJC, FGFR1, MGME1, PTK6, MAPK13, FXYD3,
MED17, SLC22A23, HMGCR, PRKCZ, MRPS35, BCL2L10, BSPRY, METAP1, VPS25, TDP2, DHX32, DDX28, SLC35D2, KGD4, JPH2, BCKDHA, ABHD17C, ZDHHC5, NHSL1, MAP4, ECHDC3, ACP1, ZNF823, NIP7, C6orf136,
TMEM69, MFSD2A, SCNN1B, SLC37A4, MIEF1, FHDC1, MAP7, PLPP6, DCLK2, NDFIP2, TSPAN14, SAR1B, NOB1, PEX7
